notochord cell development
Mus musculus, Gene Ontology annotations

The process whose specific outcome is the progression of a notochord cell over time, from its formation to its mature structure. Cell development does not include the steps involved in committing a cell to a specific fate.

Identifier: GO:0060035
Parent terms: is a cell development; part of notochord cell differentiation
Aspect: biological process
Evidence codes: IMP mutant phenotype

Genes annotated directly (1):
- Epha2 (Eph receptor A2): acts upstream of or within, IMP PMID:11287184
